# internal peptidyl-lysine acetylation

Organism: Saccharomyces cerevisiae S288C
Source: Gene Ontology annotations
Aspect: biological process
Evidence codes: IDA direct assay

The addition of an acetyl group to a non-terminal lysine residue in a protein.

Genes annotated directly (1):
- ECO1 (Eco1p): involved in, IDA PMID:18614053

Identifier: GO:0018393
Parent terms: is a internal protein amino acid acetylation; is a peptidyl-lysine acetylation
